microRNA set: KIFC1
Species: Homo sapiens
Database: miEAA, NPInter mature

microRNAs (3):
hsa-miR-135a-3p, hsa-miR-376c-3p, hsa-miR-877-3p
